Compound: DORZOLAMIDE
Species: Homo sapiens
Database: DGIdb

Targets (5):
- CA1 (carbonic anhydrase 1): inhibitor; GuideToPharmacology
- CA14 (carbonic anhydrase 14): inhibitor; GuideToPharmacology
- CA2 (carbonic anhydrase 2): NCI, TTD
- CA7 (carbonic anhydrase 7): inhibitor; GuideToPharmacology
- CYP3A4 (cytochrome P450 family 3 subfamily A member 4): PharmGKB
